Phagosome
Saccharomyces cerevisiae, YeastEnrichr library KEGG 2019

Set type: genes taking part in a curated pathway

Genes (34):
- ACT1 (actin)
- CNE1 (calnexin)
- DYN1 (dynein heavy chain)
- FAB1 (1-phosphatidylinositol-3-phosphate 5-kinase)
- MRL1 (Mrl1p)
- PAC11 (dynein intermediate chain)
- SBH1 (Arf family guanine nucleotide exchange factor SBH1)
- SBH2 (Arf family guanine nucleotide exchange factor SBH2)
- SEC22 (SNAP receptor SEC22)
- SEC61 (translocon subunit SEC61)
- SSH1 (Ssh1p)
- SSS1 (translocon subunit SSS1)
- STV1 (H(+)-transporting V0 sector ATPase subunit a)
- TUB1 (alpha-tubulin TUB1)
- TUB2 (beta-tubulin)
- UFE1 (Ufe1p)
- VMA1 (H(+)-transporting V1 sector ATPase subunit A)
- VMA10 (H(+)-transporting V1 sector ATPase subunit G)
- VMA11 (H(+)-transporting V0 sector ATPase subunit c')
- VMA13 (H(+)-transporting V1 sector ATPase subunit H)
- VMA16 (H(+)-transporting V0 sector ATPase subunit c'')
- VMA2 (H(+)-transporting V1 sector ATPase subunit B)
- VMA3 (H(+)-transporting V0 sector ATPase subunit c)
- VMA4 (H(+)-transporting V1 sector ATPase subunit E)
- VMA5 (H(+)-transporting V1 sector ATPase subunit C)
- VMA6 (H(+)-transporting V0 sector ATPase subunit d)
- VMA7 (H(+)-transporting V1 sector ATPase subunit F)
- VMA8 (H(+)-transporting V1 sector ATPase subunit D)
- VPH1 (H(+)-transporting V0 sector ATPase subunit a)
- VPS21 (Rab family GTPase VPS21)
- VPS27 (ESCRT-0 subunit protein VPS27)
- VPS34 (phosphatidylinositol 3-kinase VPS34)
- YPT52 (Rab family GTPase YPT52)
- YPT7 (Rab family GTPase YPT7)
